Organism: Homo sapiens
Source: Harmonizome dataset Pathway Commons Protein-Protein Interactions
Set type: interacting protein
Association: protein-protein associations from low-throughput or high-throughput protein-protein interaction data
Measurement: association by data aggregation

Genes (9):
- COIL (coilin)
- CDC5L (cell division cycle 5 like)
- ATXN1 (ataxin 1)
- NDN (necdin, MAGE family member)
- GFI1B (growth factor independent 1B transcriptional repressor)
- PKN2 (protein kinase N2)
- ZNF408 (zinc finger protein 408)
- DISC1 (DISC1 scaffold protein)
- UBQLN4 (ubiquilin 4)

Gene list: CCDC136
coiled-coil domain containing 136.  (NCBI Entrez Gene Database, 64753)
Link: http://www.ncbi.nlm.nih.gov/gene/64753
